Organism: Homo sapiens
Source: Rat Genome Database disease ontology annotations
Evidence codes: IAGP association of genotype and phenotype

Genes annotated directly (1):
- CSF2RB (colony stimulating factor 2 receptor subunit beta): IAGP from ClinVar; IAGP from OMIM; IAGP from ClinVar PMID:17576681; 3 more

Disease: Pulmonary Surfactant Metabolism Dysfunction 5
Identifier: DOID:9007475
Synonyms: CSF2RB DEFICIENCY; CSF2RB-RELATED CONDITION; PAP DUE TO CSF2RB DEFICIENCY; pulmonary alveolar proteinosis 5; SMDP5
Parent terms: is a interstitial lung disease; is a Congenital Pulmonary Alveolar Proteinosis
